Transcription factor: Ebf2 (early B cell factor 2) (part 4 of 5)
Species: Mus musculus
Database: TFLink, small- and large-scale evidence

Targets, continued:
Pcdh9, Pcdha10, Pcdha11, Pcdha2, Pcdha3, Pcdha9, Pcdhac1, Pcdhac2, Pcdhb10, Pcdhb11, Pcdhb14, Pcdhb16, Pcdhb19, Pcdhb2, Pcdhb21, Pcdhb22, Pcdhb4, Pcdhb5, Pcdhb6, Pcdhga3, Pcdhga4, Pcdhga6, Pcdhga8, Pcdhgb5, Pcdhgb6,
Pcdhgb7, Pcdhgc3, Pcdhgc4, Pcdhgc5, Pced1a, Pcf11, Pcgf1, Pcgf2, Pcgf3, Pcgf5, Pcgf6, Pcid2, Pcif1, Pck1, Pck2, Pclaf, Pclo, Pcm1, Pcmt1, Pcmtd1, Pcmtd2, Pcna, Pcnp, Pcnt, Pcnx1,
Pcnx2, Pcnx3, Pcnx4, Pcolce, Pcolce2, Pcp4, Pcp4l1, Pcsk1n, Pcsk2, Pcsk4, Pcsk5, Pcsk6, Pcsk7, Pcsk9, Pctp, Pcx, Pcyox1, Pcyox1l, Pcyt1a, Pcyt1b, Pcyt2, Pdap1, Pdcd10, Pdcd11, Pdcd2,
Pdcd2l, Pdcd4, Pdcd5, Pdcd6, Pdcd6ip, Pdcd7, Pdcl, Pdcl3, Pde10a, Pde11a, Pde12, Pde1a, Pde1c, Pde2a, Pde3b, Pde4a, Pde4b, Pde4c, Pde4d, Pde4dip, Pde5a, Pde6c, Pde6d, Pde7a, Pde7b,
Pde8a, Pde8b, Pdf, Pdgfa, Pdgfb, Pdgfc, Pdgfd, Pdgfra, Pdgfrb, Pdgfrl, Pdha1, Pdhb, Pdhx, Pdia2, Pdia3, Pdia4, Pdia5, Pdia6, Pdik1l, Pdilt, Pdk1, Pdk2, Pdk3, Pdk4, Pdlim1,
Pdlim2, Pdlim3, Pdlim4, Pdlim5, Pdlim7, Pdp1, Pdp2, Pdpk1, Pdpr, Pdrg1, Pds5a, Pds5b, Pdss1, Pdss2, Pdxdc1, Pdxk, Pdxp, Pdyn, Pdzd11, Pdzd2, Pdzd4, Pdzd7, Pdzd8, Pdzd9, Pdzph1,
Pdzrn3, Pdzrn4, Peak1, Pear1, Pebp1, Pecam1, Pecr, Peds1, Pef1, Peg10, Peg12, Peg3, Peli1, Peli2, Peli3, Pelo, Pelp1, Pemt, Pepd, Pepf, Per1, Per2, Per3, Perm1, Perp,
Pes1, Pet100, Pet117, Pex1, Pex10, Pex11a, Pex11b, Pex11g, Pex12, Pex13, Pex14, Pex16, Pex19, Pex26, Pex3, Pex5, Pex5l, Pex6, Pex7, Pfas, Pfdn1, Pfdn2, Pfdn4, Pfdn5, Pfdn6,
Pfkfb1, Pfkfb2, Pfkfb3, Pfkfb4, Pfkl, Pfkm, Pfkp, Pfn1, Pfn2, Pfn4, Pgam1, Pgam5, Pgap1, Pgap2, Pgap3, Pgap4, Pgap6, Pgbd1, Pgbd5, Pgd, Pgf, Pgghg, Pggt1b, Pgk1, Pgls,
Pglyrp1, Pgm1, Pgm2, Pgm2l1, Pgp, Pgpep1, Pgpep1l, Pgr, Pgrmc1, Pgrmc2, Pgs1, Phactr1, Phactr2, Phactr3, Phactr4, Phax, Phb1, Phb2, Phc2, Phc3, Pheta1, Pheta2, Phf1, Phf10, Phf12,
Phf13, Phf14, Phf19, Phf2, Phf20, Phf20l1, Phf21a, Phf21b, Phf23, Phf24, Phf3, Phf5a, Phf6, Phf7, Phf8, Phgdh, Phip, Phka1, Phka2, Phkb, Phkg1, Phkg2, Phlda1, Phlda2, Phlda3,
Phldb1, Phldb2, Phldb3, Phlpp1, Phlpp2, Phospho1, Phospho2, Phox2a, Phox2b, Phpt1, Phrf1, Phtf1, Phtf2, Phxr4, Phyh, Phyhd1, Phyhip, Phyhipl, Phykpl, Pi16, Pi4k2a, Pi4k2b, Pi4ka, Pi4kb, Pianp,
Pias1, Pias2, Pias3, Pias4, Pibf1, Picalm, Pick1, Pid1, Pidd1, Pierce2, Piezo1, Piezo2, Pif1, Piga, Pigb, Pigc, Pigg, Pigh, Pigk, Pigl, Pigm, Pign, Pigo, Pigp, Pigq,
Pigs, Pigt, Pigu, Pigv, Pigw, Pigx, Pigyl, Pigz, Pih1d1, Pih1d2, Pik3ap1, Pik3c2a, Pik3c2b, Pik3c2g, Pik3c3, Pik3ca, Pik3cb, Pik3cd, Pik3ip1, Pik3r1, Pik3r2, Pik3r3, Pik3r4, Pik3r6, Pikfyve,
Pilra, Pim2, Pim3, Pimreg, Pin1, Pin4, Pink1, Pinlyp, Pinx1, Pip4k2a, Pip4k2b, Pip4k2c, Pip4p1, Pip4p2, Pip5k1a, Pip5k1b, Pip5k1c, Pip5kl1, Pipox, Pir, Pirt, Pisd, Pithd1, Pitpna, Pitpnb,
Pitpnc1, Pitpnm1, Pitpnm2, Pitpnm3, Pitrm1, Pitx1, Pitx2, Pitx3, Pja1, Pja2, Pjvk, Pkd1, Pkd2, Pkd2l1, Pkd2l2, Pkdcc, Pkdrej, Pkhd1, Pkhd1l1, Pkia, Pkib, Pkig, Pkm, Pkmyt1, Pkn1,
Pkn2, Pkn3, Pknox1, Pknox2, Pkp1, Pkp2, Pkp3, Pkp4, Pla1a, Pla2g12a, Pla2g12b, Pla2g15, Pla2g2c, Pla2g2d, Pla2g2e, Pla2g2f, Pla2g4b, Pla2g5, Pla2g6, Pla2g7, Pla2r1, Plaa, Plaat1, Plaat3, Plaat5,
Plac8, Plag1, Plagl1, Plagl2, Plaur, Plb1, Plbd1, Plbd2, Plcb1, Plcb2, Plcb3, Plcb4, Plcd1, Plcd3, Plcd4, Plce1, Plcg1, Plch1, Plch2, Plcl1, Plcl2, Plcxd1, Plcxd2, Plcxd3, Pld1,
Pld2, Pld3, Pld4, Pld5, Pld6, Plec, Plek, Plek2, Plekha1, Plekha2, Plekha3, Plekha4, Plekha5, Plekha6, Plekha7, Plekha8, Plekhb1, Plekhb2, Plekhd1, Plekhf1, Plekhf2, Plekhg1, Plekhg2, Plekhg3, Plekhg4,
Plekhg5, Plekhh1, Plekhh2, Plekhh3, Plekhj1, Plekhm1, Plekhm2, Plekhm3, Plekho1, Plekho2, Plgrkt, Plin1, Plin2, Plin3, Plin4, Plk1, Plk2, Plk5, Pllp, Plod1, Plod2, Plod3, Plp2, Plpbp, Plpp1,
Plpp2, Plpp3, Plpp5, Plpp6, Plpp7, Plppr1, Plppr2, Plppr3, Plppr4, Plrg1, Pls1, Pls3, Plscr1, Plscr2, Plscr3, Plscr4, Pltp, Plvap, Plxdc1, Plxdc2, Plxna1, Plxna2, Plxna3, Plxna4, Plxnb1,
Plxnb2, Plxnb3, Plxnc1, Plxnd1, Pm20d1, Pm20d2, Pmaip1, Pmel, Pmepa1, Pmf1, Pmm1, Pmm2, Pmp22, Pmpca, Pmpcb, Pms1, Pms2, Pmvk, Pnisr, Pnkd, Pnkp, Pnliprp1, Pnliprp2, Pnma1, Pnma2,
Pnma3, Pnma8a, Pnma8b, Pnn, Pno1, Pnoc, Pnp, Pnpla1, Pnpla2, Pnpla3, Pnpla7, Pnpla8, Pnpt1, Pnrc1, Pnrc2, Poc1a, Poc1b, Poc5, Podn, Podnl1, Podxl, Podxl2, Pofut1, Pofut2, Pogk,
Poglut2, Poglut3, Pogz, Pola1, Pola2, Polb, Pold1, Pold2, Pold3, Pold4, Poldip2, Poldip3, Pole, Pole2, Pole3, Pole4, Polg, Polg2, Polh, Poli, Polk, Poll, Polm, Poln, Polq,
Polr1a, Polr1b, Polr1c, Polr1d, Polr1e, Polr1f, Polr1g, Polr1h, Polr1has, Polr2a, Polr2b, Polr2c, Polr2d, Polr2e, Polr2f, Polr2g, Polr2h, Polr2i, Polr2j, Polr2k, Polr2l, Polr2m, Polr3a, Polr3b, Polr3c,
Polr3d, Polr3e, Polr3f, Polr3g, Polr3gl, Polr3h, Polr3k, Polrmt, Pom121, Pom121l2, Pomgnt1, Pomgnt2, Pomk, Pomp, Pomt1, Pomt2, Pon1, Pon2, Pon3, Pop1, Pop4, Pop5, Pop7, Popdc1, Popdc2,
Por, Porcn, Postn, Pot1a, Pot1b, Pou2af1, Pou2af3, Pou2f1, Pou2f2, Pou3f1, Pou3f3, Pou3f4, Pou4f1, Pou4f2, Pou5f1, Pou5f2, Pou6f1, Pou6f2, Ppa1, Ppa2, Ppan, Ppara, Ppard, Ppargc1a, Ppargc1b,
Ppat, Ppcdc, Ppcs, Ppdpf, Ppef2, Ppfia1, Ppfia2, Ppfia3, Ppfia4, Ppfibp1, Ppfibp2, Pphln1, Ppia, Ppib, Ppic, Ppid, Ppif, Ppig, Ppih, Ppil1, Ppil2, Ppil3, Ppil4, Ppil6, Ppip5k1,
Ppip5k2, Ppm1a, Ppm1b, Ppm1d, Ppm1e, Ppm1f, Ppm1g, Ppm1h, Ppm1j, Ppm1k, Ppm1l, Ppm1m, Ppme1, Ppox, Ppp1ca, Ppp1cb, Ppp1cc, Ppp1r10, Ppp1r11, Ppp1r12a, Ppp1r12b, Ppp1r12c, Ppp1r13b, Ppp1r13l, Ppp1r14a,
Ppp1r14b, Ppp1r14c, Ppp1r14d, Ppp1r15a, Ppp1r15b, Ppp1r16a, Ppp1r16b, Ppp1r17, Ppp1r18, Ppp1r1a, Ppp1r1c, Ppp1r2, Ppp1r21, Ppp1r26, Ppp1r35, Ppp1r36dn, Ppp1r37, Ppp1r3c, Ppp1r3d, Ppp1r3e, Ppp1r3f, Ppp1r42, Ppp1r7, Ppp1r8, Ppp1r9a,
Ppp1r9b, Ppp2ca, Ppp2cb, Ppp2r1a, Ppp2r1b, Ppp2r2a, Ppp2r2b, Ppp2r2c, Ppp2r2d, Ppp2r3a, Ppp2r3c, Ppp2r3d, Ppp2r5a, Ppp2r5b, Ppp2r5c, Ppp2r5d, Ppp2r5e, Ppp3ca, Ppp3cb, Ppp3cc, Ppp3r1, Ppp4c, Ppp4r1, Ppp4r2, Ppp4r3a,
Ppp4r3b, Ppp4r4, Ppp5c, Ppp6c, Ppp6r1, Ppp6r2, Ppp6r3, Pprc1, Ppt1, Ppt2, Pptc7, Ppwd1, Ppy, Pqbp1, Pradc1, Praf2, Prag1, Pramel12, Pramel15, Pramex1, Prc1, Prcc, Prcd, Prcp, Prdm1,
Prdm10, Prdm11, Prdm13, Prdm14, Prdm15, Prdm16, Prdm2, Prdm4, Prdm5, Prdm6, Prdm8, Prdm9, Prdx1, Prdx2, Prdx4, Prdx5, Prdx6, Preb, Prelid1, Prelid2, Prelid3a, Prelid3b, Prep, Prepl, Prex1,
Prex2, Prg2, Prg4, Prh1, Prickle1, Prickle2, Prickle3, Prickle4, Prim1, Prim2, Prima1, Primpol, Prkaa1, Prkaa2, Prkab1, Prkab2, Prkaca, Prkacb, Prkag1, Prkag2, Prkag3, Prkar1a, Prkar1b, Prkar2a, Prkar2b,
Prkca, Prkcb, Prkcd, Prkce, Prkch, Prkci, Prkcq, Prkcsh, Prkcz, Prkd1, Prkd2, Prkd3, Prkdc, Prkg1, Prkg2, Prkn, Prkra, Prkrip1, Prkx, Prl2b1, Prl3c1, Prl6a1, Prl7a2, Prlh, Prlr,
Prmt2, Prmt3, Prmt5, Prmt6, Prmt7, Prmt8, Prmt9, Prn, Prnd, Prnp, Prob1, Proc, Proca1, Procr, Prodh, Prok1, Prokr1, Prom1, Prop1, Prorp, Prorsd1, Proser1, Proser2, Proser3, Prox1,
Prox2, Prpf18, Prpf19, Prpf3, Prpf31, Prpf38a, Prpf38b, Prpf39, Prpf4, Prpf40a, Prpf40b, Prpf4b, Prpf6, Prpf8, Prph, Prps1l3, Prps2, Prpsap1, Prpsap2, Prr11, Prr12, Prr13, Prr14, Prr14l, Prr15l,
Prr18, Prr19, Prr3, Prr33, Prr35, Prr36, Prr5, Prr5l, Prrc1, Prrc2a, Prrc2b, Prrc2c, Prrg1, Prrg2, Prrg3, Prrg4, Prrt1, Prrt1b, Prrt2, Prrt3, Prrt4, Prrx1, Prrx2, Prss12, Prss16,
Prss23, Prss27, Prss3, Prss32, Prss33, Prss34, Prss36, Prss40, Prss41, Prss43, Prss45, Prss50, Prss54, Prss8, Prtg, Prtn3, Prune1, Prune2, Prx, Prxl2a, Prxl2b, Prxl2c, Psap, Psapl1, Psat1,
Psca, Psd, Psd2, Psd3, Psd4, Psen1, Psen2, Psenen, Psg16, Psg17, Psip1, Pskh1, Psma1, Psma2, Psma3, Psma4, Psma5, Psma6, Psma7, Psmb1, Psmb11, Psmb2, Psmb3, Psmb4, Psmb5,
Psmb6, Psmb7, Psmb8, Psmb9, Psmc1, Psmc2, Psmc3, Psmc3ip, Psmc4, Psmc5, Psmc6, Psmd1, Psmd10, Psmd11, Psmd12, Psmd13, Psmd14, Psmd2, Psmd3, Psmd4, Psmd5, Psmd6, Psmd7, Psmd8, Psmd9,
Psme1, Psme2, Psme3, Psme3ip1, Psme4, Psmg1, Psmg2, Psmg3, Psmg4, Pspc1, Psph, Psrc1, Pstk, Pstpip1, Pstpip2, Ptafr, Ptbp1, Ptbp2, Ptbp3, Ptcd1, Ptcd2, Ptcd3, Ptch1, Ptch2, Ptchd1,
Ptchd1as, Ptdss1, Ptdss2, Pten, Pter, Ptf1a, Ptgdr2, Ptgds, Ptger1, Ptger2, Ptger4, Ptges, Ptges2, Ptges3, Ptges3l, Ptgfr, Ptgfrn, Ptgir, Ptgr1, Ptgr2, Ptgr3, Ptgs1, Pth1r, Pth2r, Pthlh,
Ptk2, Ptk2b, Ptk7, Ptma, Ptms, Ptn, Ptov1, Ptp4a1, Ptp4a2, Ptp4a3, Ptpa, Ptpdc1, Ptpn1, Ptpn11, Ptpn12, Ptpn13, Ptpn14, Ptpn18, Ptpn2, Ptpn20, Ptpn21, Ptpn23, Ptpn3, Ptpn4, Ptpn6,
Ptpn7, Ptpn9, Ptpra, Ptprcap, Ptprd, Ptpre, Ptprf, Ptprg, Ptprh, Ptprj, Ptprk, Ptprm, Ptprn, Ptprn2, Ptpro, Ptprr, Ptprs, Ptpru, Ptprz1, Ptrh1, Ptrh2, Ptrhd1, Pts, Pttg1, Pttg1ip,
Ptx3, Ptx4, Puf60, Pum1, Pum2, Pum3, Pura, Purb, Purg, Pus1, Pus10, Pus3, Pus7, Pus7l, Pusl1, Pvalb, Pvr, Pwp1, Pwp2, Pwwp2a, Pwwp2b, Pwwp3a, Pwwp3b, Pxdc1, Pxdn,
Pxk, Pxmp2, Pxmp4, Pxn, Pxylp1, Pycr1, Pycr2, Pycr3, Pygb, Pygl, Pygm, Pygo1, Pygo2, Pym1, Pyroxd1, Pyroxd2, Qars1, Qdpr, Qki, Qng1, Qpct, Qpctl, Qprt, Qrfp, Qrfprl,
Qrich1, Qrich2, Qrsl1, Qser1, Qsox1, Qsox2, Qtgal, Qtman, Qtrt1, Qtrt2, R3hcc1, R3hcc1l, R3hdm1, R3hdm2, R3hdm4, R3hdml, Rab10, Rab11a, Rab11b, Rab11fip1, Rab11fip2, Rab11fip3, Rab11fip4, Rab11fip5, Rab12,
Rab13, Rab14, Rab15, Rab17, Rab18, Rab1a, Rab1b, Rab20, Rab21, Rab22a, Rab23, Rab24, Rab26, Rab27a, Rab28, Rab29, Rab2a, Rab2b, Rab30, Rab31, Rab32, Rab33a, Rab33b, Rab34, Rab35,
Rab36, Rab37, Rab38, Rab39a, Rab3a, Rab3b, Rab3c, Rab3d, Rab3gap1, Rab3gap2, Rab3il1, Rab3ip, Rab40b, Rab40c, Rab43, Rab44, Rab4a, Rab4b, Rab5a, Rab5b, Rab5c, Rab5if, Rab6a, Rab6b, Rab7,
Rab7b, Rab8a, Rab8b, Rab9b, Rabac1, Rabep1, Rabep2, Rabepk, Rabgap1, Rabgap1l, Rabgef1, Rabggta, Rabggtb, Rabif, Rabl2, Rabl3, Rabl6, Rac1, Rac2, Rac3, Racgap1, Rack1, Rad1, Rad17, Rad18,
Rad21, Rad23a, Rad23b, Rad50, Rad51, Rad51ap1, Rad51ap2, Rad51b, Rad51c, Rad51d, Rad52, Rad54b, Rad54l, Rad54l2, Rad9a, Rad9b, Radil, Rae1, Raet1d, Raet1e, Raf1, Rag2, Rai1, Rai14, Rai2,
Rala, Ralb, Ralbp1, Ralgapa1, Ralgapa2, Ralgapb, Ralgds, Ralgps1, Ralgps2, Raly, Ramac, Ramacl, Ramp1, Ramp2, Ramp3, Ran, Ranbp1, Ranbp10, Ranbp17, Ranbp2, Ranbp3, Ranbp6, Ranbp9, Rangap1, Rangrf,
Rap1a, Rap1b, Rap1gap, Rap1gap2, Rap1gds1, Rap2a, Rap2c, Rapgef1, Rapgef2, Rapgef3, Rapgef4, Rapgef6, Rapgefl1, Raph1, Rapsn, Rara, Rarb, Rarg, Rarres1, Rarres2, Rars1, Rars2, Rasa1, Rasa2, Rasa3,
Rasa4, Rasal1, Rasal2, Rasal3, Rasd1, Rasd2, Rasgef1a, Rasgef1b, Rasgef1c, Rasgrf1, Rasgrf2, Rasgrp1, Rasgrp2, Rasl10a, Rasl10b, Rasl11a, Rasl11b, Rasl12, Rasl2-9, Rassf1, Rassf10, Rassf2, Rassf3, Rassf4, Rassf5,
Rassf6, Rassf7, Rassf8, Raver1, Raver2, Rax, Rb1, Rb1cc1, Rbak, Rbbp4, Rbbp5, Rbbp6, Rbbp7, Rbbp8, Rbbp9, Rbck1, Rbfa, Rbfox2, Rbfox3, Rbks, Rbl1, Rbl2, Rbm10, Rbm11, Rbm12,
Rbm12b1, Rbm12b2, Rbm14, Rbm15, Rbm15b, Rbm17, Rbm18, Rbm19, Rbm20, Rbm22, Rbm24, Rbm25, Rbm26, Rbm27, Rbm28, Rbm3, Rbm33, Rbm34, Rbm38, Rbm39, Rbm4, Rbm42, Rbm43, Rbm44, Rbm45,
Rbm46, Rbm47, Rbm48, Rbm4b, Rbm5, Rbm6, Rbm7, Rbm8a, Rbms1, Rbms2, Rbms3, Rbmx, Rbmx2, Rbmxl1, Rbmxl2, Rbp2, Rbp3, Rbp4, Rbp7, Rbpj, Rbpjl, Rbpms, Rbpms2, Rbsn, Rbx1,
Rc3h1, Rc3h2, Rcan1, Rcan2, Rcbtb1, Rcbtb2, Rcc1, Rcc1l, Rcc2, Rccd1, Rce1, Rchy1, Rcl1, Rcn1, Rcn2, Rcn3, Rcor1, Rcor2, Rcor3, Rcsd1, Rcvrn, Rd3, Rd3l, Rdh10, Rdh11,
Rdh12, Rdh13, Rdh14, Rdh5, Rdm1, Rdx, Rec114, Rec8, Reck, Recql, Recql4, Recql5, Reep2, Reep3, Reep4, Reep5, Reep6, Rela, Relb, Relch, Rell1, Rell2, Reln, Relt, Rem2,
Ren1, Renbp, Repin1, Reps1, Reps2, Rer1, Rere, Rerg, Resf1, Rest, Ret, Retn, Retreg1, Retreg2, Retreg3, Retsat, Rev1, Rev3l, Rex1bd, Rexo1, Rexo2, Rexo4, Rexo5, Rfc1, Rfc2,
Rfc3, Rfc4, Rfc5, Rfesd, Rffl, Rfk, Rflna, Rflnb, Rft1, Rftn2, Rfwd3, Rfx1, Rfx2, Rfx3, Rfx4, Rfx5, Rfx6, Rfx7, Rfx8, Rfxank, Rfxap, Rgcc, Rgl1, Rgl2, Rgl3,
Rgma, Rgmb, Rgp1, Rgs1, Rgs10, Rgs11, Rgs12, Rgs13, Rgs14, Rgs16, Rgs17, Rgs19, Rgs2, Rgs20, Rgs22, Rgs3, Rgs4, Rgs5, Rgs6, Rgs7, Rgs7bp, Rgs8, Rgs9, Rgs9bp, Rgsl1,
Rhbdd1, Rhbdd2, Rhbdd3, Rhbdf2, Rhbdl1, Rhbdl2, Rhbdl3, Rhbg, Rhcg, Rhd, Rheb, Rhebl1, Rhno1, Rho, Rhoa, Rhob, Rhobtb1, Rhobtb2, Rhobtb3, Rhoc, Rhod, Rhof, Rhog, Rhoh, Rhoj,
Rhoq, Rhot1, Rhot2, Rhou, Rhov, Rhpn1, Rhpn2, Ribc1, Ribc2, Ric1, Ric3, Ric8a, Ric8b, Rictor, Rida, Rif1, Rigi, Rilp, Rilpl1, Rilpl2, Rimbp2, Rimkla, Rimklb, Rims1, Rims2,
Rims4, Rin1, Rin2, Rin3, Ring1, Rinl, Rint1, Riok1, Riok2, Riok3, Riox1, Riox2, Ripk1, Ripk2, Ripk4, Ripor1, Ripor2, Ripor3, Ripply1, Ripply2, Ripply3, Rit1, Rit2, Rita1, Rlf,
Rlim, Rln1, Rmc1, Rmdn1, Rmdn3, Rmi1, Rmi2, Rmnd1, Rmnd5a, Rmnd5b, Rmp64, Rnase1, Rnase2a, Rnase4, Rnaseh1, Rnaseh2a, Rnaseh2b, Rnaseh2c, Rnasek, Rnasel, Rnaset2a, Rnaset2b, Rnd1, Rnd2, Rnd3,
Rnf10, Rnf103, Rnf11, Rnf111, Rnf112, Rnf113a1, Rnf113a2, Rnf114, Rnf115, Rnf121, Rnf122, Rnf123, Rnf126, Rnf128, Rnf13, Rnf130, Rnf135, Rnf138, Rnf138rt1, Rnf139, Rnf14, Rnf141, Rnf144a, Rnf144b, Rnf145,
Rnf146, Rnf149, Rnf150, Rnf151, Rnf152, Rnf157, Rnf166, Rnf167, Rnf168, Rnf169, Rnf17, Rnf170, Rnf181, Rnf182, Rnf185, Rnf187, Rnf19a, Rnf19b, Rnf2, Rnf20, Rnf207, Rnf208, Rnf214, Rnf215, Rnf216,
Rnf217, Rnf220, Rnf227, Rnf24, Rnf25, Rnf26, Rnf31, Rnf32, Rnf34, Rnf38, Rnf4, Rnf40, Rnf41, Rnf43, Rnf44, Rnf5, Rnf6, Rnf7, Rnf7l, Rnf8, Rnft1, Rnft2, Rngtt, Rnh1, Rnls,
Rnmt, Rnpc3, Rnpep, Rnpepl1, Rnps1, Ro60, Robo1, Robo2, Robo3, Rock1, Rock2, Rogdi, Rom1, Romo1, Ropn1l, Ror1, Ror2, Rora, Rorb, Rorc, Rp1, Rp2, Rp9, Rpa1, Rpa3,
Rpain, Rpap1, Rpap2, Rpap3, Rpe, Rpe65, Rpf1, Rpf2, Rpgr, Rpgrip1, Rpgrip1l, Rph3a, Rph3al, Rpia, Rpl10, Rpl10a, Rpl10l, Rpl11, Rpl12, Rpl13, Rpl13a, Rpl14, Rpl15, Rpl18, Rpl18a,
Rpl19, Rpl21, Rpl22, Rpl22l1, Rpl23, Rpl23a, Rpl24, Rpl26, Rpl27, Rpl27a, Rpl28, Rpl29, Rpl3, Rpl30, Rpl31, Rpl32, Rpl34, Rpl35, Rpl35a, Rpl36, Rpl36-ps4, Rpl36a, Rpl37, Rpl37a, Rpl38,
Rpl39, Rpl4, Rpl41, Rpl5, Rpl6, Rpl7, Rpl7a, Rpl7l1, Rpl8, Rpl9, Rpl9-ps1, Rplp0, Rplp1, Rplp2, Rpn1, Rpn2, Rpp14, Rpp21, Rpp25, Rpp25l, Rpp30, Rpp38, Rprd1a, Rprd1b, Rprd2,
Rprm, Rps10, Rps11, Rps12, Rps13, Rps14, Rps15, Rps15a, Rps16, Rps17, Rps18, Rps18-ps6, Rps19, Rps19bp1, Rps2, Rps20, Rps21, Rps23, Rps23rg1, Rps24, Rps25, Rps26, Rps27, Rps27a, Rps27l,
Rps28, Rps29, Rps3, Rps3a1, Rps4x, Rps5, Rps6, Rps6ka1, Rps6ka2, Rps6ka3, Rps6ka4, Rps6ka5, Rps6ka6, Rps6kb1, Rps6kb2, Rps6kc1, Rps6kl1, Rps7, Rps8, Rps9, Rpsa, Rptor, Rpusd1, Rpusd2, Rpusd3,
Rpusd4, Rrad, Rraga, Rragb, Rragc, Rragd, Rras, Rras2, Rrbp1, Rreb1, Rrh, Rrm1, Rrm2, Rrm2b, Rrn3, Rrp1, Rrp12, Rrp15, Rrp1b, Rrp36, Rrp7a, Rrp8, Rrp9, Rrs1, Rsad1,
Rsbn1, Rsbn1l, Rsf1, Rskr, Rsl1, Rsl1d1, Rsl24d1, Rslcan18, Rsph1, Rsph10b, Rsph14, Rsph3a, Rsph3b, Rsph4a, Rsph6a, Rsph9, Rspo2, Rspo4, Rspry1, Rsrc1, Rsrc2, Rsrp1, Rsu1, Rtbdn, Rtca,
Rtcb, Rtel1, Rtf1, Rtf2, Rtkn, Rtkn2, Rtl5, Rtl6, Rtl9, Rtn1, Rtn2, Rtn3, Rtn4, Rtn4ip1, Rtn4r, Rtn4rl1, Rtn4rl2, Rtp2, Rtp3, Rtp4, Rtraf, Rubcn, Rubcnl, Rufy1, Rufy2,
Rufy3, Rufy4, Rundc1, Rundc3a, Rundc3b, Runx1t1, Runx2, Rusc1, Rusc2, Rusf1, Ruvbl1, Ruvbl2, Rwdd1, Rwdd2a, Rwdd2b, Rwdd3, Rwdd4a, Rxfp2, Rxfp3, Rxfp4, Rxra, Rxrb, Rxrg, Rxylt1, Rybp,
Ryr1, Ryr3, S100a1, S100a10, S100a13, S100a3, S100a4, S100a5, S100a6, S100a7l2, S100a9, S100b, S100g, S100pbp, S100z, S1pr1, S1pr2, S1pr3, S1pr4, S1pr5, Saa3, Saal1, Sac3d1, Sack1a, Sack1b,
Sack1d, Sack1e, Sack1f, Sack1g, Sack1h, Sacm1l, Sacs, Sae1, Safb, Safb2, Sag, Sall2, Sall4, Samd1, Samd10, Samd11, Samd13, Samd14, Samd15, Samd4, Samd5, Samd7, Samd8, Samd9l, Samhd1,
Samm50, Samsn1, Samtor, Sanbr, Sap30, Sap30bp, Sap30l, Sapcd1, Sapcd2, Sar1a, Sar1b, Saraf, Sardh, Sarm1, Sarnp, Sars1, Sars2, Sart1, Sart3, Sash1, Sass6, Sat1, Sat2, Satb1, Satb2,
Sav1, Saxo2, Saxo4, Saxo5, Saxo6, Saysd1, Sbds, Sbf1, Sbf2, Sbk1, Sbk2, Sbno1, Sbno2, Sbsn, Sbspon, Sc5d, Scaf1, Scaf11, Scaf4, Scaf8, Scai, Scamp2, Scamp3, Scamp4, Scamp5,
Scand1, Scara3, Scara5, Scarb1, Scarb2, Scarf1, Scarf2, Sccpdh, Scd1, Scd2, Scd4, Scfd1, Scfd2, Scg2, Scg3, Scg5, Scgb1b27, Scgb1c1, Scgb3a2, Scgn, Schip1, Scin, Sclt1, Scly, Scmh1,
Scml2, Scml4, Scn10a, Scn1a, Scn1b, Scn2a, Scn3a, Scn3b, Scn4b, Scn5a, Scn7a, Scn8a, Scn9a, Scnm1, Scnn1g, Sco1, Sco2, Scoc, Scp2, Scpep1, Scrib, Scrn1, Scrn2, Scrn3, Scrt1,
Scrt2, Sct, Sctr, Scube1, Scube2, Scube3, Scx, Scyl1, Scyl2, Scyl3, Sdad1, Sdc1, Sdc2, Sdc3, Sdc4, Sdcbp, Sdcbp2, Sdccag8, Sde2, Sdf2, Sdf2l1, Sdf4, Sdha, Sdhaf2, Sdhaf3,
Sdhaf4, Sdhb, Sdhc, Sdhd, Sdk1, Sdk2, Sds, Sec11a, Sec11c, Sec13, Sec14l1, Sec14l2, Sec14l3, Sec14l4, Sec14l5, Sec16a, Sec16b, Sec22a, Sec22b, Sec22c, Sec23a, Sec23b, Sec23ip, Sec24a, Sec24b,
Sec24c, Sec24d, Sec31a, Sec31b, Sec61a1, Sec61a2, Sec61b, Sec61bl, Sec61g, Sec62, Sec63, Secisbp2, Secisbp2l, Sectm1b, Seh1l, Sel1l, Sel1l2, Sel1l3, Selenbp1, Selenof, Selenoh, Selenoi, Selenok, Selenom, Selenon,
Selenop, Selenos, Selenot, Selenow, Selplg, Sem1, Sema3a, Sema3b, Sema3c, Sema3d, Sema3f, Sema3g, Sema4a, Sema4b, Sema4c, Sema4d, Sema4g, Sema5a, Sema5b, Sema6a, Sema6b, Sema6c, Sema6d, Sema7a, Senp1,
Senp2, Senp3, Senp5, Senp6, Senp7, Senp8, Sephs1, Sephs2, Sepsecs, Septin10, Septin11, Septin12, Septin14, Septin2, Septin3, Septin4, Septin5, Septin6, Septin7, Septin8, Septin9, Serac1, Serbp1, Serf1, Serf2,
Sergef, Serhl, Serinc1, Serinc2, Serinc3, Serinc4, Serinc5, Serp1, Serp2, Serpina1e, Serpina1f, Serpina3c, Serpina3f, Serpina3g, Serpina3i, Serpina3m, Serpina3n, Serpinb11, Serpinb1c, Serpinb2, Serpinb5, Serpinb6a, Serpinb6b, Serpinb6c, Serpinb6d,
Serpinb8, Serpinb9, Serpinc1, Serpine1, Serpine2, Serpine3, Serpinf1, Serpini1, Serpini2, Sertad1, Sertad2, Sertad3, Sertad4, Sertm1, Sesn1, Sesn2, Sesn3, Sestd1, Set, Setbp1, Setd1a, Setd1b, Setd2, Setd3, Setd5,
Setd6, Setd7, Setdb2, Setx, Sez6, Sez6l, Sez6l2, Sf1, Sf3a1, Sf3a2, Sf3a3, Sf3b1, Sf3b3, Sf3b4, Sf3b6, Sfi1, Sfmbt1, Sfmbt2, Sfpq, Sfr1, Sfrp2, Sfrp4, Sfrp5, Sfswap, Sft2d1,
Sft2d2, Sfxn1, Sfxn2, Sfxn3, Sfxn4, Sfxn5, Sgca, Sgcb, Sgcd, Sgce, Sgcz, Sgf29, Sgip1, Sgk1, Sgk2, Sgk3, Sgms1, Sgms2, Sgo1, Sgo2, Sgpl1, Sgsh, Sgsm1, Sgsm2, Sgsm3,
Sgta, Sgtb, Sh2b1, Sh2b2, Sh2b3, Sh2d1b1, Sh2d2a, Sh2d3c, Sh2d4a, Sh2d4b, Sh2d5, Sh2d6, Sh3bgr, Sh3bgrl, Sh3bgrl2, Sh3bgrl3, Sh3bp1, Sh3bp2, Sh3bp4, Sh3bp5, Sh3bp5l, Sh3d19, Sh3gl1, Sh3gl2, Sh3gl3,
Sh3glb1, Sh3glb2, Sh3kbp1, Sh3pxd2a, Sh3pxd2b, Sh3rf1, Sh3rf3, Sh3tc1, Sh3tc2, Sh3yl1, Shank1, Shank2, Shank3, Sharpin, Shb, Shc1, Shc2, Shc3, Shc4, Shcbp1, Shcbp1l, Shd, Shf, Shfl, Shisa2,
Shisa3, Shisa4, Shisa5, Shisa6, Shisa7, Shisa9, Shisal1, Shisal2a, Shisal2b, Shkbp1, Shld1, Shld2, Shmt1, Shmt2, Shoc1, Shoc2, Shox2, Shpk, Shprh, Shq1, Shroom2, Shroom3, Shroom4, Siae, Siah1a,
Siah1b, Siah2, Siah3, Sidt1, Sidt2, Sigirr, Siglec15, Siglece, Siglech, Siglecl2, Sigmar1, Sik1, Sik2, Sik3, Sike1, Sil1, Sim1, Simc1, Sin3a, Sin3b, Sinhcaf, Sipa1, Sipa1l1, Sipa1l2, Sipa1l3,
Sir2l1, Siral2, Sirpa, Sirpb1b, Sirpd, Sirt1, Sirt2, Sirt3, Sirt4, Sirt6, Sirt7, Sis, Sit1, Siva1, Six1, Six2, Six4, Six5, Ska1, Ska2, Ska3, Skap1, Skap2, Ski, Skic2,
Skic3, Skic8, Skida1, Skil, Skor1, Skp1, Skp2, Sla, Slain1, Slain2, Slamf7, Slamf8, Slamf9, Slbp, Slc10a3, Slc10a4, Slc10a4-ps, Slc10a5, Slc10a6, Slc10a7, Slc11a1, Slc11a2, Slc12a2, Slc12a3, Slc12a4,
Slc12a5, Slc12a6, Slc12a7, Slc12a8, Slc12a9, Slc13a2, Slc13a3, Slc13a5, Slc14a1, Slc15a2, Slc15a3, Slc15a4, Slc15a5, Slc16a1, Slc16a10, Slc16a11, Slc16a12, Slc16a13, Slc16a14, Slc16a2, Slc16a3, Slc16a4, Slc16a5, Slc16a6, Slc16a8,
Slc16a9, Slc17a1, Slc17a2, Slc17a5, Slc17a6, Slc17a7, Slc17a8, Slc17a9, Slc18a1, Slc18a2, Slc18a3, Slc18b1, Slc19a1, Slc19a2, Slc19a3, Slc1a1, Slc1a2, Slc1a3, Slc1a4, Slc1a5, Slc1a6, Slc1a7, Slc20a1, Slc20a2, Slc22a12,
Slc22a14, Slc22a15, Slc22a17, Slc22a21, Slc22a23, Slc22a4, Slc22a5, Slc22a7, Slc22a8, Slc23a1, Slc23a2, Slc23a4, Slc24a1, Slc24a2, Slc24a3, Slc24a4, Slc24a5, Slc25a1, Slc25a10, Slc25a11, Slc25a12, Slc25a13, Slc25a14, Slc25a15, Slc25a16,
Slc25a17, Slc25a18, Slc25a19, Slc25a2, Slc25a20, Slc25a21, Slc25a22, Slc25a23, Slc25a25, Slc25a26, Slc25a27, Slc25a28, Slc25a29, Slc25a3, Slc25a30, Slc25a32, Slc25a33, Slc25a34, Slc25a35, Slc25a36, Slc25a38, Slc25a39, Slc25a4, Slc25a40, Slc25a42,
Slc25a44, Slc25a45, Slc25a46, Slc25a47, Slc25a48, Slc25a5, Slc25a51, Slc25a53, Slc26a1, Slc26a10, Slc26a11, Slc26a2, Slc26a4, Slc26a6, Slc26a8, Slc26a9, Slc27a1, Slc27a2, Slc27a3, Slc27a4, Slc27a6, Slc28a3, Slc29a1, Slc29a2, Slc29a3,
Slc29a4, Slc2a1, Slc2a10, Slc2a12, Slc2a13, Slc2a2, Slc2a3, Slc2a4, Slc2a6, Slc2a8, Slc2a9, Slc30a1, Slc30a10, Slc30a3, Slc30a4, Slc30a5, Slc30a6, Slc30a7, Slc30a9, Slc31a1, Slc31a2, Slc33a1, Slc33a2, Slc35a1, Slc35a2,
Slc35a3, Slc35a4, Slc35a5, Slc35b1, Slc35b2, Slc35b4, Slc35c1, Slc35d1, Slc35d3, Slc35e1, Slc35e2, Slc35e3, Slc35e4, Slc35f1, Slc35f2, Slc35f5, Slc35f6, Slc35g1, Slc35g2, Slc35h1, Slc36a1, Slc36a2, Slc36a4, Slc37a1, Slc37a2,
Slc37a3, Slc37a4, Slc38a1, Slc38a10, Slc38a11, Slc38a12, Slc38a2, Slc38a3, Slc38a4, Slc38a6, Slc38a7, Slc38a8, Slc38a9, Slc39a1, Slc39a10, Slc39a11, Slc39a13, Slc39a14, Slc39a3, Slc39a5, Slc39a6, Slc39a7, Slc39a8, Slc39a9, Slc3a2,
Slc40a1, Slc41a1, Slc41a2, Slc41a3, Slc43a1, Slc43a2, Slc44a1, Slc44a4, Slc44a5, Slc45a1, Slc45a3, Slc45a4, Slc46a1, Slc46a3, Slc47a2, Slc48a1, Slc49a3, Slc49a4, Slc4a1, Slc4a10, Slc4a11, Slc4a1ap, Slc4a2, Slc4a3, Slc4a4,
Slc4a5, Slc4a7, Slc4a8, Slc50a1, Slc51a, Slc52a2, Slc52a3, Slc5a10, Slc5a11, Slc5a2, Slc5a3, Slc5a5, Slc5a6, Slc5a9, Slc60a1, Slc60a2a, Slc60a2b, Slc61a1, Slc66a1, Slc66a2, Slc66a3, Slc67a1, Slc67a2, Slc68a1, Slc68a2,
Slc6a12, Slc6a13, Slc6a16, Slc6a17, Slc6a19, Slc6a2, Slc6a21, Slc6a4, Slc6a5, Slc6a6, Slc6a8, Slc6a9, Slc71a2, Slc72a1, Slc75a1, Slc7a1, Slc7a10, Slc7a11, Slc7a15, Slc7a3, Slc7a4, Slc7a5, Slc7a6, Slc7a6os, Slc7a7,
Slc7a9, Slc8a2, Slc8a3, Slc8b1, Slc9a1, Slc9a2, Slc9a3, Slc9a4, Slc9a5, Slc9a6, Slc9a7, Slc9a8, Slc9a9, Slc9b1, Slc9d1, Slco1a5, Slco1c1, Slco2b1, Slco3a1, Slco4a1, Slco4c1, Slco5a1, Slco6c1, Slco6d1, Slf1,
Slf2, Slfn1, Slfn4, Slfn5, Slfn9, Slirp, Slit2, Slit3, Slitrk2, Slitrk3, Slitrk4, Slitrk5, Slitrk6, Slk, Slmap, Slpi, Sltm, Slu7, Slx1b, Slx4, Slx4ip, Slx9, Smad1, Smad2, Smad3,
Smad4, Smad5, Smad6, Smad7, Smad9, Smagp, Smap1, Smap2, Smarca1, Smarca4, Smarca5, Smarcad1, Smarcal1, Smarcb1, Smarcc1, Smarcc2, Smarcd1, Smarcd2, Smarcd3, Smarce1, Smbd1, Smc1a, Smc1b, Smc2, Smc3,
Smc4, Smc5, Smc6, Smchd1, Smco2, Smco3, Smcr8, Smdt1, Smg1, Smg5, Smg6, Smg7, Smg8, Smg9, Smim1, Smim10l1, Smim11, Smim12, Smim13, Smim14, Smim15, Smim17, Smim18, Smim19, Smim20,
Smim24, Smim29, Smim3, Smim30, Smim33, Smim35, Smim41, Smim45, Smim5, Smim7, Smim8, Smn1, Smndc1, Smo, Smoc1, Smox, Smpd1, Smpd2, Smpd3, Smpd4, Smpd5, Smpdl3a, Sms, Smtn, Smtnl2,
Smu1, Smurf1, Smurf2, Smyd1, Smyd2, Smyd3, Smyd4, Smyd5, Snai1, Snai2, Snai3, Snap23, Snap29, Snap47, Snap91, Snapc1, Snapc2, Snapc3, Snapc4, Snapc5, Snapin, Snca, Sncaip, Sncb, Sncg
